Structure: footplate apical ectodermal ridge
Species: Mus musculus
Database: Alliance of Genome Resources curated wild-type expression
Identifier: EMAPA:17251
Parent terms: is a apical ectodermal ridge; part of footplate ectoderm
Aspect: anatomical structure

Genes expressed here (42):
- Adamts3 (ADAM metallopeptidase with thrombospondin type 1 motif 3): (TS19, RNA in situ) PMID:30787437
- Axin2 (axin 2): (TS19, RNA in situ) PMID:17904116
- Bmp2 (bone morphogenetic protein 2): (TS19, RNA in situ) PMID:8698813; (TS19, RNA in situ) PMID:10662638
- Bmp4 (bone morphogenetic protein 4): (TS19, RNA in situ) PMID:16207730; (TS19, RNA in situ) PMID:8698813; 1 more
- Bmp7 (bone morphogenetic protein 7): (TS19, RNA in situ) PMID:8698813
- Casp3 (caspase 3): (TS19, immunohistochemistry) PMID:26685160
- Cdh1 (cadherin 1): (TS19, immunohistochemistry) PMID:26220830
- Cdh3 (cadherin 3): (TS19, RNA in situ) PMID:15805154
- Dlx2 (distal-less homeobox 2): (TS19, RNA in situ) PMID:26685160
- Dlx5 (distal-less homeobox 5): (TS19, knock-in reporter) PMID:23382810
- Dock6 (dedicator of cytokinesis 6): (TS19, RNA in situ) PMID:21820096
- En1 (engrailed 1): (TS19, RNA in situ) PMID:18067586
- Etl4 (enhancer trap locus 4): (TS19, knock-in reporter) PMID:26678520
- Fgf17 (fibroblast growth factor 17): (TS19, RNA in situ) PMID:23633963
- Fgf20 (fibroblast growth factor 20): (TS19, RNA in situ) PMID:11900978
- Fgf4 (fibroblast growth factor 4): (TS19, RNA in situ) PMID:23633963; (TS19, RNA in situ) PMID:10518490; 3 more
- Fgf8 (fibroblast growth factor 8): (TS19, RNA in situ) PMID:17904116; (TS19, RNA in situ) PMID:15242796; 17 more
- Fgf9 (fibroblast growth factor 9): (TS19, RNA in situ) PMID:23633963
- Foxn2 (forkhead box N2): (TS19, RNA in situ) PMID:12351180
- Fras1 (Fraser extracellular matrix complex subunit 1): (TS19, RNA in situ) PMID:12766769
- Gja1 (gap junction protein, alpha 1): (TS19, RNA in situ) PMID:9438343
- Igfbp5 (insulin-like growth factor binding protein 5): (TS19, RNA in situ) PMID:9685224
- Jag1 (jagged 1): (TS19, RNA in situ) PMID:9108364
- Kcnh2 (potassium voltage-gated channel, subfamily H (eag-related), member 2): (TS19, RNA in situ) PMID:14643686
- Kirrel1 (kirre like nephrin family adhesion molecule 1): (TS19, RNA in situ) PMID:22205279
- Kirrel3 (kirre like nephrin family adhesion molecule 3): (TS19, RNA in situ) PMID:22205279
- Lmx1b (LIM homeobox transcription factor 1 beta): (TS19, RNA in situ) PMID:18067586
- Msx1 (msh homeobox 1): (TS19, knock-in reporter) PMID:23382810; (TS19, RNA in situ) PMID:16207730
- Msx2 (msh homeobox 2): (TS19, knock-in reporter) PMID:23382810
- Neo1 (neogenin): (TS19, knock-in reporter) PMID:22275192
- Notch1 (notch 1): (TS19, immunohistochemistry) PMID:16169548
- Pcsk5 (proprotein convertase subtilisin/kexin type 5): (TS19, RNA in situ) PMID:8698813
- Pcsk6 (proprotein convertase subtilisin/kexin type 6): (TS19, RNA in situ) PMID:8698813
- Plxdc2 (plexin domain containing 2): (TS19, RNA in situ) PMID:17280871; (TS19, knock-in reporter) PMID:17280871
- Rspo2 (R-spondin 2): (TS19, knock-in reporter) PMID:18067586
- Sall1 (spalt like transcription factor 1): (TS19, RNA in situ) PMID:11404093
- Snap91 (synaptosomal-associated protein 91): (TS19, RNA in situ) PMID:30787437
- Sp6 (trans-acting transcription factor 6): (TS19, RNA in situ) PMID:14551215
- Tbx3 (T-box 3): (TS19, RNA in situ) PMID:23633963; (TS19, RNA in situ) PMID:8798150
- Wnt10b (WNT family member 10B): (TS19, RNA in situ) PMID:7547479
- Wnt5a (WNT family member 5A): (TS19, RNA in situ) PMID:26685160
- Wnt7a (WNT family member 7A): (TS19, RNA in situ) PMID:18067586
